# flippase activity

Organism: Drosophila melanogaster
Source: Gene Ontology annotations
Aspect: molecular function
Evidence codes: ISS sequence or structural similarity

Catalysis of the movement of lipids from the exoplasmic to the cytosolic leaflet of a membrane, using energy from the hydrolysis of ATP.

Genes annotated directly (2):
- CG9981 (uncharacterized protein): enables, ISS
- CG4301 (uncharacterized protein): enables, ISS

Identifier: GO:0140327
Synonyms: flippase activity (exoplasmic to cytosolic leaflet)
Parent terms: is a ATPase-coupled intramembrane lipid carrier activity
